Golgi organization
Danio rerio, Gene Ontology annotations

A process that is carried out at the cellular level which results in the assembly, arrangement of constituent parts, or disassembly of the Golgi apparatus.

Identifier: GO:0007030
Synonyms: Golgi apparatus organization; Golgi organisation
Parent terms: is a organelle organization; part of endomembrane system organization
Child terms with annotated genes: vesicle fusion with Golgi apparatus (7); Golgi inheritance (4); Golgi ribbon formation (2); Golgi disassembly (1); Golgi reassembly (3)
Aspect: biological process
Evidence codes: IBA biological aspect of ancestor; IEA electronic annotation; IGI genetic interaction; IMP mutant phenotype; ISS sequence or structural similarity

Genes annotated directly (14):
- arhgef28a (Rho guanine nucleotide exchange factor 28a): acts upstream of or within, IMP PMID:27824130
- blzf1 (basic leucine zipper nuclear factor 1): acts upstream of or within, IMP PMID:27824130 | involved in, IEA; IBA
- clasp2 (cytoplasmic linker associated protein 2): involved in, ISS
- fam174b (family with sequence similarity 174 member B): involved in, ISS
- golga5 (golgin A5): involved in, IEA; ISS; IBA
- gorasp1a (golgi reassembly stacking protein 1a): involved in, IBA; IEA
- gorasp1b (golgi reassembly stacking protein 1b): involved in, IBA; IEA
- hace1 (HECT domain and ankyrin repeat containing E3 ubiquitin protein ligase 1): involved in, ISS; IBA
- lysmd3 (LysM, putative peptidoglycan-binding, domain containing 3): involved in, ISS; IBA
- myo18aa (myosin XVIIIAa): acts upstream of or within, IGI with myo18ab PMID:27824130
- obsl1b (obscurin like cytoskeletal adaptor 1b): involved in, IEA
- trappc11 (trafficking protein particle complex subunit 11): acts upstream of or within, IMP PMID:26912795
- vps51 (VPS51 subunit of GARP complex): acts upstream of or within, IMP PMID:16581006 | involved in, IBA
- zgc:63863 (zgc:63863): involved in, IEA

Genes annotated directly: involved in, IBA (21):
arhgap21b, atp8b1, atp8b2, atp8b3, atp8b4, atp8b5a, atp8b5b, cog4, cog6, golga2, golph3b, pi4k2a, pi4k2b, surf4, tango2, tjap1, tmed2, tmed6, tmed7, trip11, vmp1

Further genes annotated to more specific terms (13):
- bet1 (Bet1 golgi vesicular membrane trafficking protein)
- optn (optineurin)
- pdcd10a (programmed cell death 10a)
- pdcd10b (programmed cell death 10b)
- sec22ba (SEC22 homolog B, vesicle trafficking protein a)
- sec22bb (SEC22 homolog B, vesicle trafficking protein b)
- vamp4 (vesicle-associated membrane protein 4)
- vamp7 (vesicle associated membrane protein 7)
- vcpip1 (valosin containing protein (p97)/p47 complex interacting protein 1)
- vrk1 (VRK serine/threonine kinase 1)
- vti1a (vesicle transport through interaction with t-SNAREs 1A)
- yipf4 (Yip1 domain family, member 4)
- yipf5 (Yip1 domain family, member 5)
